GO term: negative regulation of neuron differentiation
Species: Xenopus laevis
Database: Gene Ontology annotations
Description: Any process that stops, prevents, or reduces the frequency, rate or extent of neuron differentiation.
Identifier: GO:0045665
Synonyms: down regulation of neuron differentiation; down-regulation of neuron differentiation; downregulation of neuron differentiation
Parent terms: is a negative regulation of cell differentiation; is a regulation of neuron differentiation
Regulates: negatively regulates neuron differentiation
Aspect: biological process
Evidence codes: IEA electronic annotation; IMP mutant phenotype; ISA sequence alignment; ISS sequence or structural similarity

Genes annotated directly (7):
- bmp7.L (bone morphogenetic protein 7, gene 1 L homeolog): acts upstream of or within, IEA
- bmp7.S (bone morphogenetic protein 7, gene 1 S homeolog): acts upstream of or within, IEA
- irx1.L (iroquois homeobox 1 L homeolog): acts upstream of or within, IMP PMID:12385755
- irx2.L (iroquois homeobox 2 L homeolog): acts upstream of or within, IMP PMID:12385755
- irx3.L (iroquois homeobox 3 L homeolog): acts upstream of or within, IMP PMID:12385755; ISA PMID:10457021
- lmo4.2.L (LIM domain only 4, gene 2 L homeolog): acts upstream of or within, IMP PMID:14651938
- lmo4.2.S (LIM domain only 4, gene 2 S homeolog): acts upstream of or within, ISS
